positive regulation of odontoblast differentiation (GO:1901331)
Homo sapiens, miEAA, GO Annotations indirect mature

microRNAs (21):
- hsa-miR-192-5p
- hsa-miR-30a-5p
- hsa-miR-148a-3p
- hsa-miR-10a-5p
- hsa-miR-30d-5p
- hsa-miR-124-3p
- hsa-miR-145-5p
- hsa-miR-3145-5p
- hsa-miR-224-5p
- hsa-miR-30b-5p
- hsa-miR-6882-5p
- hsa-miR-143-3p
- hsa-miR-204-5p
- hsa-miR-486-5p
- hsa-miR-30e-5p
- hsa-miR-3977
- hsa-miR-30c-5p
- hsa-miR-138-5p
- hsa-miR-519d-5p
- hsa-miR-99a-5p
- hsa-miR-301a-3p
